increased circulating copper level
Mus musculus, Mouse Genome Informatics, Mammalian Phenotype annotations of single-gene genotypes

greater than normal concentration of copper in the blood

Identifier: MP:0006350
Synonyms: hypercupraemia; hypercupremia
Parent terms: is a abnormal circulating copper level; is a increased circulating mineral level

Genes whose perturbation gives this phenotype (4):
- Rgsc477: Rgsc477/Rgsc477<+>
- Rgsc627: Rgsc627/Rgsc627<+>
- Slc30a10 (solute carrier family 30, member 10): Slc30a10<tm1.1Sommu>/Slc30a10<tm1.1Sommu> PMID:28461334
- Atp7b (ATPase, copper transporting, beta polypeptide): Atp7b<tx>/Atp7b<tx> PMID:8040371
